Organism: Macaca mulatta
Source: Gene Ontology annotations
Aspect: molecular function
Evidence codes: IEA electronic annotation

Genes annotated directly (1):
- CX3CL1 (C-X3-C motif chemokine ligand 1): enables, IEA

GO term: CXCR1 chemokine receptor binding
Binding to a CXCR1 chemokine receptor.
Identifier: GO:0045237
Parent terms: is a interleukin-8 receptor binding
